Organism: Xenopus laevis
Source: Alliance of Genome Resources disease annotations
Evidence codes: IEA electronic annotation

Associated genes (2):
- trnt1.L (tRNA nucleotidyl transferase, CCA-adding, 1 L homeolog): implicated via orthology, IEA based on TRNT1 (Hsa)
- trnt1.S (tRNA nucleotidyl transferase, CCA-adding, 1 S homeolog): implicated via orthology, IEA based on TRNT1 (Hsa)

Disease: sideroblastic anemia with B-cell immunodeficiency, periodic fevers, and developmental delay
A sideroblastic anemia characterized by onset of severe sideroblastic anemia in the neonatal period or infancy, has material basis in autosomal recessive inheritance of homozygous or compound heterozygous mutation in the TRNT1 gene on chromosome 3p26.
Identifier: DOID:0080209
Synonyms: SIFD
Parent terms: is a autosomal recessive disease; is a primary immunodeficiency disease; is a sideroblastic anemia; is a Fever; is a Developmental Disabilities
